Compound: acetylcholine
Species: Homo sapiens
Database: DrugCentral

Targets (8):
- CHRM4 (cholinergic receptor muscarinic 4): agonist; pKi 5.6; gpcr
- CHRM5 (cholinergic receptor muscarinic 5): pEC50 6.1; gpcr
- CHRM3 (cholinergic receptor muscarinic 3): agonist; mechanism of action; pEC50 6.66; gpcr
- CHRM1 (cholinergic receptor muscarinic 1): pEC50 6.11; gpcr
- CHRNA4 (cholinergic receptor nicotinic alpha 4 subunit): pEC50 5.8; ion channel
- CHRM2 (cholinergic receptor muscarinic 2): agonist; pKi 6.5; gpcr
- CHRNA7 (cholinergic receptor nicotinic alpha 7 subunit): pKi 5.1; ion channel
- CHRNB2 (cholinergic receptor nicotinic beta 2 subunit): pEC50 5.8; ion channel
